Relations of Homo sapiens CFHR2 in curated interaction databases, through Pathway Commons

CFHR2 interacts with APP (BioGRID) [PMID 21832049]; CFHR1 (IntAct/BioGRID) [PMID 28514442, 33961781]; HNF4A (BIND) [PMID 14988562].